actin filament-based process
Aspergillus nidulans FGSC A4, Gene Ontology annotations

Any cellular process that depends upon or alters the actin cytoskeleton, that part of the cytoskeleton comprising actin filaments and their associated proteins.

Identifier: GO:0030029
Parent terms: is a cellular process
Child terms with annotated genes: actin cytoskeleton organization (72); actin filament severing (6)
Aspect: biological process
Evidence codes: IEA electronic annotation

Genes annotated directly (1):
- ANIA_10942 (WD40 repeat domain-containing protein): involved in, IEA

Further genes annotated to more specific terms (72):
rho3, ANIA_01935, rhoC, ANIA_05778, ANIA_04615, chsA, ANIA_10743, ANIA_00837, ANIA_04496, sac6, ANIA_11104, rho2, ANIA_05529, ANIA_08831, ANIA_00267, ANIA_04963, ANIA_07289, ANIA_04274, ANIA_08877, cap1, ANIA_05648, ANIA_10515, ANIA_00184, ANIA_04706, ANIA_08698,
ANIA_03171, ANIA_05686, sepA, ANIA_06341, ANIA_01462, ANIA_00163, ANIA_00113, ANIA_01306, myoA, ANIA_10288, end3, kin1, capA, racA, pfy1, ANIA_04919, ANIA_01099, ANIA_00673, ANIA_02317, ANIA_08862, pbsA, ANIA_10980, sepH, ANIA_00140, ANIA_00306,
acnA, ANIA_03732, ANIA_00979, ANIA_04561, ANIA_04171, ANIA_00112, rhoA, ANIA_01335, ANIA_08065, ANIA_02222, ANIA_04168, ANIA_09463, cap2, cdc42, ANIA_07576, ANIA_06732, ANIA_06685, ANIA_07707, ANIA_03696, ANIA_01768, ANIA_02756, ANIA_05671
